Organism: Homo sapiens
Source: Enrichr library Rummagene transcription factors
Set type: gene sets mined from supplementary tables of open-access papers
Resource: https://rummagene.com/

Genes (123):
ABT1 ABTB2 ACADVL ADAMDEC1 ADAP1 ALDH5A1 ARHGAP23 ATP6V1B2 B3GNT7 BCL6 C4BPA CARD10 CARD9 CCND3 CEBPA COLGALT2 COPS8 CTNNB1 CTSB DCAF11 DHRS3 DLD DNAH17 DOC2B EIPR1
EPCAM EPS8L3 ERRFI1 EVX2 FN1 FNIP2 FOXQ1 GFI1 GPR37L1 ID2 IGF2BP3 IGFL2 IGFL3 IGFL4 IKZF3 IL21R ITGAE KIF14 KIF22 LAS1L LINGO3 LRMDA LRRFIP1 LRRK1 MAFK
MFSD12 MMP17 MORN3 MRPL33 MRPS18A MTG2 MYH14 MYO1A NFIL3 NOL4L NSG1 NTRK1 OR1F1 OR1F2P PAQR8 PCK1 PEPD PER2 PIK3AP1 PRKAR1B PSMA1 PTP4A3 QPRT RAB17 RALB
REG3G RHBDF2 RIPOR2 RMI2 RUFY1 RUNX3 RXRA SATB2 SCARB1 SCD SCML4 SEPTIN9 SHC4 SLC12A7 SLC25A19 SLC35D2 SLC35D4 SLC38A12 SLC38A2 SLC43A2 SLC45A1 SMAP2 SMARCC1 SNAI1 SRSF10
STAT3 STON2 SUSD1 TAF4 TBC1D16 TBC1D5 TCFL5 TCIM TMC7 TMSB10 TNFSF8 TNS1 TOP2A TPD52 TRIB1 TTBK1 UACA UBE2T USP3 USP7 VEGFA ZFHX3 ZXDC

Gene set: PMC8298514-41467 2021 24813 MOESM22 ESM.xlsx-IRF2 H3K27ac-SYMBOL IRF2
Study: PMC8298514
